Organism: Homo sapiens
Source: TransmiR v3, ChIP-seq

Level 1: binding at a predicted promoter (104):
- hsa-mir-10392
- hsa-mir-10395
- hsa-mir-10400
- hsa-mir-10401
- hsa-mir-10525
- hsa-mir-12122
- hsa-mir-12126
- hsa-mir-12127
- hsa-mir-12130
- hsa-mir-12136
- hsa-mir-1293
- hsa-mir-188
- hsa-mir-1909
- hsa-mir-1972-1
- hsa-mir-218-2
- hsa-mir-22
- hsa-mir-2467
- hsa-mir-2681
- hsa-mir-30c-1
- hsa-mir-30e
- hsa-mir-3137
- hsa-mir-3143
- hsa-mir-3198-2
- hsa-mir-337
- hsa-mir-342
- hsa-mir-3605
- hsa-mir-362
- hsa-mir-3648-1
- hsa-mir-3680-2
- hsa-mir-3910-2
- hsa-mir-3912
- hsa-mir-3928
- hsa-mir-423
- hsa-mir-4276
- hsa-mir-4315-1
- hsa-mir-4425
- hsa-mir-4440
- hsa-mir-4441
- hsa-mir-4462
- hsa-mir-4477a
- hsa-mir-4477b
- hsa-mir-4496
- hsa-mir-4507
- hsa-mir-451b
- hsa-mir-4530
- hsa-mir-4537
- hsa-mir-4538
- hsa-mir-4539
- hsa-mir-4655
- hsa-mir-4669
- hsa-mir-4690
- hsa-mir-4705
- hsa-mir-4726
- hsa-mir-4746
- hsa-mir-4749
- hsa-mir-4761
- hsa-mir-4797
- hsa-mir-484
- hsa-mir-5004
- hsa-mir-500a
- hsa-mir-500b
- hsa-mir-501
- hsa-mir-502
- hsa-mir-5093
- hsa-mir-532
- hsa-mir-548c
- hsa-mir-548h-2
- hsa-mir-5584
- hsa-mir-564
- hsa-mir-5690
- hsa-mir-5692c-2
- hsa-mir-5693
- hsa-mir-581
- hsa-mir-585
- hsa-mir-612
- hsa-mir-6125
- hsa-mir-6132
- hsa-mir-615
- hsa-mir-616
- hsa-mir-626
- hsa-mir-632
- hsa-mir-636
- hsa-mir-6512
- hsa-mir-660
- hsa-mir-665
- hsa-mir-6721
- hsa-mir-6724-1
- hsa-mir-6724-3
- hsa-mir-6731
- hsa-mir-6737
- hsa-mir-6745
- hsa-mir-6796
- hsa-mir-6811
- hsa-mir-6825
- hsa-mir-6829
- hsa-mir-6833
- hsa-mir-6859-1
- hsa-mir-6859-3
- hsa-mir-6871
- hsa-mir-6883
- hsa-mir-7152
- hsa-mir-7976
- hsa-mir-8075
- hsa-mir-9851

Level 2: binding at a promoter supported by high-throughput data (89):
hsa-let-7a-1, hsa-let-7d, hsa-let-7f-1, hsa-let-7i, hsa-mir-103a-1, hsa-mir-106b, hsa-mir-10a, hsa-mir-1243, hsa-mir-1254-1, hsa-mir-1289-1, hsa-mir-1290, hsa-mir-1303, hsa-mir-140, hsa-mir-142, hsa-mir-148a, hsa-mir-148b, hsa-mir-181a-1, hsa-mir-181a-2, hsa-mir-181b-1, hsa-mir-181b-2, hsa-mir-1914, hsa-mir-21, hsa-mir-25, hsa-mir-2909, hsa-mir-3064,
hsa-mir-30b, hsa-mir-30d, hsa-mir-3121, hsa-mir-3153, hsa-mir-3160-1, hsa-mir-3162, hsa-mir-3163, hsa-mir-324, hsa-mir-34a, hsa-mir-361, hsa-mir-3614, hsa-mir-3654, hsa-mir-378d-2, hsa-mir-3909, hsa-mir-3917, hsa-mir-3940, hsa-mir-4444-1, hsa-mir-4461, hsa-mir-4482, hsa-mir-4485, hsa-mir-4506, hsa-mir-4515, hsa-mir-4635, hsa-mir-4647, hsa-mir-4685,
hsa-mir-4695, hsa-mir-4723, hsa-mir-4744, hsa-mir-4745, hsa-mir-4750, hsa-mir-4771-2, hsa-mir-4775, hsa-mir-5047, hsa-mir-548aw, hsa-mir-548f-3, hsa-mir-550a-1, hsa-mir-550a-2, hsa-mir-591, hsa-mir-611, hsa-mir-635, hsa-mir-647, hsa-mir-6506, hsa-mir-6515, hsa-mir-664a, hsa-mir-6719, hsa-mir-6741, hsa-mir-6742, hsa-mir-6759, hsa-mir-6778, hsa-mir-6816,
hsa-mir-6831, hsa-mir-6851, hsa-mir-6856, hsa-mir-6875, hsa-mir-6879, hsa-mir-6882, hsa-mir-7106, hsa-mir-761, hsa-mir-769, hsa-mir-8072, hsa-mir-8082, hsa-mir-877, hsa-mir-93, hsa-mir-933

Transcription factor: RAD51 (RAD51 recombinase)
